microRNA set: GPR151
Species: Homo sapiens
Database: miEAA, miRTarBase mature

microRNAs (6):
hsa-miR-1468-3p, hsa-miR-4803, hsa-miR-548e-5p, hsa-miR-548p, hsa-miR-587, hsa-miR-8063
